Proatheris superciliaris: curated Gene Ontology annotations
Source: UniProt-GOA
Evidence codes: EXP inferred from experiment; IDA direct assay

platelet activating factor receptor binding (molecular function, GO:0031859)
- P85005 (Zinc metalloproteinase-disintegrin-like proatherocytin): enables, IDA PMID:16112700

extracellular region (cellular component, GO:0005576)
- P85005: located in, IDA PMID:16112700
- P85006 (50 kDa venom protease): located in, EXP PMID:16112700

platelet activation (biological process, GO:0030168)
- P85005: involved in, IDA PMID:16112700
